Gpr12
Mus musculus, miEAA, miRTarBase mature

microRNAs (5):
- mmu-miR-1192
- mmu-miR-150-5p
- mmu-miR-3098-5p
- mmu-miR-495-3p
- mmu-miR-5127
